Organism: Xenopus laevis
Source: Alliance of Genome Resources disease annotations
Evidence codes: IEA electronic annotation

Associated genes (1):
- sh3tc2.L (SH3 domain and tetratricopeptide repeats 2 L homeolog): implicated via orthology, IEA based on SH3TC2 (Hsa)

Further genes annotated to more specific terms (12):
- comp.L (cartilage oligomeric matrix protein L homeolog)
- comp.S (cartilage oligomeric matrix protein S homeolog)
- gc.S (group-specific component (vitamin D binding protein) S homeolog)
- hgf.L (hepatocyte growth factor L homeolog)
- hgf.S (hepatocyte growth factor S homeolog)
- lrp1.L (LDL receptor related protein 1 L homeolog)
- lrp1.S (LDL receptor related protein 1 S homeolog)
- serpinf1.L (serpin peptidase inhibitor, clade F (alpha-2 antiplasmin, pigment epithelium derived factor), member 1 L homeolog)
- sod1.L (superoxide dismutase 1 L homeolog)
- sod1.S (superoxide dismutase 1 S homeolog)
- ttr.L (transthyretin L homeolog)
- ttr.S (transthyretin S homeolog)

Disease: mononeuropathy
A neuropathy that is characterized by damage to a single nerve, which results in loss of movement, sensation, or other function of that nerve.
Identifier: DOID:1188
Synonyms: mononeuropathies; mononeuropathy multiplex syndrome; mononeuropathy multiplex syndromes
Parent terms: is a peripheral nervous system disease; is a neuropathy
Child terms with annotated genes: mononeuritis (12)
